Cell type: Alveolar macrophages
Species: Mus musculus
Database: PanglaoDB
Organ: Lungs
Germ layer: Mesoderm

Canonical markers (8):
- Mrc1 (mannose receptor, C type 1)
- Ear1 (eosinophil-associated, ribonuclease A family, member 1)
- Marco (macrophage receptor with collagenous structure)
- Siglecf (sialic acid binding Ig-like lectin F)
- Gngt2 (guanine nucleotide binding protein (G protein), gamma transducing activity polypeptide 2)
- Ear2 (eosinophil-associated, ribonuclease A family, member 2)
- Itgax (integrin alpha X)
- S100a4 (S100 calcium binding protein A4)

Other markers (25):
- Ccl3 (C-C motif chemokine ligand 3)
- Ca4 (carbonic anhydrase 4)
- Chil3 (chitinase-like 3)
- Bcl2a1d (B cell leukemia/lymphoma 2 related protein A1d)
- Bcl2a1b (B cell leukemia/lymphoma 2 related protein A1b)
- Csf2rb (colony stimulating factor 2 receptor, beta, low-affinity (granulocyte-macrophage))
- Tnfaip2 (tumor necrosis factor, alpha-induced protein 2)
- Cxcl2 (C-X-C motif chemokine ligand 2)
- Klhdc4 (kelch domain containing 4)
- Mcemp1 (mast cell expressed membrane protein 1)
- Plet1 (placenta expressed transcript 1)
- Gpnmb (glycoprotein (transmembrane) nmb)
- Trim25 (tripartite motif-containing 25)
- Gda (guanine deaminase)
- Cd36 (CD36 molecule)
- Il1b (interleukin 1 beta)
- Clec7a (C-type lectin domain family 7, member a)
- Gal (galanin and GMAP prepropeptide)
- Tlr2 (toll-like receptor 2)
- Bglap3 (bone gamma-carboxyglutamate protein 3)
- Lyz1 (lysozyme 1)
- G0s2 (G0/G1 switch gene 2)
- Wfdc21 (WAP four-disulfide core domain 21)
- Mpp1 (membrane protein, palmitoylated)
- Olr1 (oxidized low density lipoprotein (lectin-like) receptor 1)
